# congenital stationary night blindness autosomal dominant 2

Organism: Homo sapiens
Source: Rat Genome Database disease ontology annotations
Evidence codes: EXP inferred from experiment; IAGP association of genotype and phenotype; ISS sequence or structural similarity

A congenital stationary night blindness characterized by autosomal dominant inheritance that has material basis in heterozygous mutation in the PDE6B gene on chromosome 4p16.

Genes annotated directly (2):
- PDE6B (phosphodiesterase 6B): EXP from CTD; IAGP from ClinVar; IAGP from OMIM; 5 more
- SLC24A1 (solute carrier family 24 member 1): IAGP from ClinVar PMID:25741868

Identifier: DOID:0110863
Synonyms: congenital stationary night blindness, Rambusch type; CSNBAD2
Parent terms: is a congenital stationary night blindness; is a autosomal dominant disease
